Set: GOBP_ARGININE_METABOLIC_PROCESS
Species: Mus musculus
Database: MSigDB 2026.2.Mm, GO biological process
Description: arginine metabolic process
Exact source: GO:0006525

Members (17):
Agmat, Arg1, Arg2, Asl, Ass1, Atp2b4, Cln3, Ddah1, Fh1, Nags, Nos1, Nos2, Nos3, Oat, Otc, Padi3, Slc39a8
